Transcription factor: TFAP4 (transcription factor AP-4) (part 2 of 7)
Species: Homo sapiens
Database: UniBind robust binding sites
Method: ChIP-seq peaks with a well-placed motif match, within 1000 bases of a transcription start site; from most of the collection's experiments

Genes with a site, most supported first, continued:
SLC25A34, ENSG00000237938, AL451042.1, FBXO42, NBPF1, ENSG00000186301, CROCCP2, SLC66A1, AKR7A2, MUL1, DDOST, HP1BP3, RAP1GAP, USP48, CDC42, ENSG00000285752, ZNF436, ZNF436-AS1, ELOA, PNRC2, GRHL3, STPG1, NIPAL3, NCMAP, ENSG00000264443,
AL445648.1, PAFAH2, CNKSR1, SH3BGRL3, CRYBG2, ARID1A, ENSG00000290006, SFN, NR0B2, KDF1, WASF2, CHMP1AP1, FAM76A, AL020997.5, STX12, AL020997.2, EYA3, PHACTR4, SNHG12, SNORA16A, AL360012.1, RNU11, NKAIN1, TINAGL1, ENSG00000229167,
PEF1, ENSG00000235790, AC114488.3, PTP4A2, LOC128031832, TXLNA, DCDC2B, HDAC1, AL109945.1, NHSL3, AZIN2, TRIM62, ZNF362, PHC2, SMIM12, TMEM35B, ENSG00000284773, ZMYM6, ZMYM1, ENSG00000271741, SFPQ, ZMYM4, ADPRS, THRAP3, GNL2,
AL513220.1, AIRIM, RRAGC, RRAGC-DT, MYCBP, RHBDL2, AKIRIN1, PABPC4, SNORA55, TRIT1, MYCL, CAP1, SMAP2, ZFP69B, ZFP69B-DT, EXO5, ENSG00000238287, SCMH1, EDN2, HIVEP3, FOXJ3, P3H1, C1orf50, ENSG00000283580, ERMAP,
SVBP, ZNF691, ZNF691-DT, ATP6V0CP4, MED8, SZT2, IPO13, ENSG00000288573, DMAP1, BTBD19, MUTYH, MMACHC, CCDC163, AKR1A1, KLHL27, RAD54L, FAAH, ATPAF1, SPATA6, AL391844.1, EPS15-AS1, OSBPL9, COA7, MAGOH, MAGOH-DT,
ACOT11, MROH7, MROH7-TTC4, PLPP3, AC093424.1, CYP2J2, LINC01748, PATJ, ENSG00000271200, KANK4, ENSG00000270549, ATG4C, ALG6, PGM1, CACHD1, RAVER2, DNAJC6, ENSG00000290094, GNG12-AS1, LRRC7, LRRC40, SRSF11, ANKRD13C, AL513166.1, RABGGTB,
SNORD45C, ZZZ3, PRKACB, ENSG00000271576, RPF1, CTBS, ENSG00000284882, SSX2IP, SH3GLB1, CLCA4-AS1, GTF2B, GBP2, ENSG00000272931, ZNF326, ENSG00000228175, HFM1, TGFBR3, RPL5, TMED5, CCDC18, ENSG00000224093, ARHGAP29, SLC44A3-AS1, ALG14, PTBP2,
DPYD, ENSG00000288810, SLC35A3, AC118553.1, ENSG00000283761, DBT, ENSG00000230287, CDC14A, CFAP276, ELAPOR1, PSRC1, SORT1, PSMA5, CYB561D1, RBM15, RBM15-AS1, DENND2D, INKA2, INKA2-AS1, CAPZA1, SLC16A1, ENSG00000226419, LRIG2, LRIG2-DT, PHTF1,
OLFML3, TRIM33, NRAS, ENSG00000233730, SLC22A15, MAB21L3, IGSF3, TTF2, CD101-AS1, VTCN1, MAN1A2, WARS2, WARS2-AS1, PHGDH, ZNF697, NUDT17, LIX1L-AS1, RBM8A, ENSG00000280778, ENSG00000289565, POLR3GL, ANKRD34A, CHD1L, LOC128071544, H2BC21,
SV2A, OTUD7B, ANP32E, PRPF3, FALEC, ADAMTSL4, RN7SL473P, MCL1, LOC107985203, ANXA9, MINDY1, VPS72, ZNF687, ZNF687-AS1, RFX5, RFX5-AS1, SELENBP1, MRPL9, OAZ3, THEM4, AL450992.3, S100A10, ENSG00000238279, S100A4, S100A16,
S100A14, NPR1, CRTC2, AL358472.4, CREB3L4, AL358472.3, IL6R-AS1, CHRNB2, LOC107985206, PMVK, AL451085.1, PBXIP1, ENSG00000289103, RIT1, PMF1, PMF1-BGLAP, TMEM79, TSACC, CCT3, MIR9-1HG, IQGAP3, BCAN-AS2, CFAP45, MIR4259, ENSG00000287040,
LINC01133, PEA15, DCAF8, TSTD1, ENSG00000270149, PFDN2, NIT1, UFC1, ADAMTS4, SDHC, AL592295.5, NOS1AP, TADA1, AL031726.2, ATP1B1, KIFAP3, GORAB, GORAB-AS1, ENSG00000231424, FMO1, DNM3, DARS2, CENPL, AL137796.1, ENSG00000289432,
ABL2, ENSG00000227141, TOR1AIP2, ENSG00000230124, GLUL, RNASEL, NPL, LAMC2, RGL1, TSEN15, EDEM3, RNF2, HMCN1, PLA2G4A, GLRX2, DENND1B, NEK7, ZNF281, DDX59, AL358473.1, ASCL5, AC103925.1, TNNT2, LAD1, AC119427.1,
CSRP1, ENSG00000223396, SHISA4, KLHL12, LINC01353, SNRPE, RBBP5, DSTYK, ELK4, RAB7B, IKBKE, C4BPB, ENSG00000203709, LAMB3, C1orf74, IRF6, ENSG00000289700, ENSG00000203706, HHAT, AL034351.3, AL356310.1, DTL, INTS7, LINC02608, NENF,
LOC105372906, ENSG00000237980, KCTD3, RAB3GAP2, ENSG00000286231, CAPN8, NVL, WDR26, TMEM63A, ENSG00000270598, SNAP47, WNT9A, CCSAP, NUP133, ENSG00000223635, GALNT2, ARV1, TRIM67, DISC1, KCNK1, ENSG00000289305, TARBP1, ENSG00000289057, IRF2BP2, ENSG00000289377,
ARID4B, GGPS1, TBCE, LOC124904559, B3GALNT2, GNG4, MTR, FMN2, PLD5, ZBTB18, ENSG00000289055, ZNF669, ZNF692, ZNF692-DT, MIR5699, GTPBP4, AL359878.1, IDI1, ENSG00000289994, MANCR, ENSG00000242147, IL15RA, USP6NL, UPF2, CAMK1D,
ENSG00000289395, CCDC3, OPTN, ENSG00000289266, FAM107B, VIM, ST8SIA6, HACD1, STAM, STAM-DT, NSUN6, MIR1915, MIR1915HG, COMMD3, COMMD3-BMI1, AL356113.1, KIAA1217, ENSG00000279029, ENKUR, THNSL1, LINC01516, GPR158, ABI1, MPP7, ENSG00000282996,
LINC02652, SVIL, MAP3K8, ENSG00000289874, ARHGAP12, ITGB1, ITGB1-DT, MIR4683, FZD8, ENSG00000259869, CSGALNACT2, CSGALNACT2-DT, DEPP1, MARCHF8, ZFAND4, NCOA4, MSMB, LINC00842, GPRIN2, FRMPD2, ASAH2, ZWINT, LOC124902546, IPMK, TFAM,
CDK1, EGR2, JMJD1C-AS1, SIRT1, SLC25A16, DDX21, LOC101928994, HK1, TSPAN15, FAM241B, TYSND1, SAR1A, PALD1, PCBD1, DNAJB12, MICU1, MIR4676, P4HA1, ECD, FAM149B1, USP54, AP3M1, SAMD8, VDAC2, POLR3A,
ZCCHC24, AL512662.2, CCSER2, BMPR1A, AC067750.1, GLUD1, MINPP1, ENSG00000286445, ANKRD22, STAMBPL1, ACTA2, LIPA, IFIT3, IFIT1, RPP30, PCGF5, FGFBP3, FGFBP3-AS1, BTAF1, IDE, CEP55, FRA10AC1, SLC35G1, SORBS1, ALDH18A1,
TLL2, PIK3AP1, AL355490.2, ANKRD2, AVPI1, SLC25A28, ENSG00000260475, DNMBP, CWF19L1, SFXN3, LDB1, PPRC1, NOLC1, PITX3, FBXL15, C10orf95-AS1, ACTR1A, NT5C2, ENSG00000289972, SH3PXD2A-AS1, GSTO2, LINC01435, XPNPEP1, ADD3, ADD3-AS1,
SMNDC1, SMC3, MIR4680, ACSL5, ZDHHC6, VTI1A, CASP7, NHLRC2, DCLRE1A, ABLIM1, HSPA12A, ENO4, RAB11FIP2, CASC2, PLPP4, FGFR2, ATE1, ENSG00000226864, PSTK, BUB3, AL357127.1, AL157888.1, MKI67, C10orf143, STK32C,
LRRC27, AL451069.2, LINC02870, ENSG00000226900, TUBGCP2, ZNF511, ZNF511-PRAP1, MTG1, RIC8A, MIR6743, IFITM1, DEAF1, EPS8L2, AP006621.4, TALDO1, AP006621.1, CHID1, TOLLIP, TOLLIP-DT, ENSG00000250644, SYT8, ASCL2, CD81, TSSC4, SLC67A1,
SLC67A1-AS, TRIM5, FHIP1B, CNGA4, ZNF215, AC087280.2, PPFIBP2, EIF3F, AKIP1, TMEM41B, WEE1, ENSG00000289518, AC011092.3, CTR9, ZBED5, ZBED5-AS1, USP47, AC124276.1, MICAL2, MIR6124, BTBD10, AC021269.3, FAR1, ENSG00000254791, PSMA1,
ENSG00000256206, CYP2R1, CALCP, MIR6073, C11orf58, RPS13, UEVLD, NAV2, ENSG00000270607, ANO3, ENSG00000254819, LIN7C, BDNF-AS, KIF18A, METTL15, ELP4, IMMP1L, WT1-AS, WT1, ENSG00000273677, ENSG00000278822, EIF3M, QSER1, HIPK3, FBXO3,
ENSG00000255169, LDLRAD3, RAG1, TRAF6, ENSG00000280331, LRRC4C, CD82, PRDM11, LARGE2, PHF21A, ENSG00000289990, CREB3L1, ATG13, HARBI1, DDB2, MADD, SLC39A13, SLC39A13-AS1, PTPMT1, KBTBD4, NDUFS3, CLP1, ZDHHC5, FAM111B, ENSG00000289635,
FAM111A-DT, LOC100422399, RN7SKP192, STX3, PRPF19, ENSG00000257052, TKFC, DDB1, LRRC10B, MIR4488, FADS3, INCENP, AP002793.1, ASRGL1, AP003306.2, EEF1G, TUT1, ENSG00000255508, UBXN1, TTC9C, NXF1, STX5, STX5-DT, TEX54, CHRM1-AS1,
PLAAT5, RCOR2, NAA40, OTUB1, TRPT1, NUDT22, DNAJC4, FKBP2, LOC114841035, ESRRA, MIR7155, RASGRP2, ARL2, ARL2-SNX15, VPS51, SPDYC, POLA2, ENSG00000285816, AP000944.6, CDC42EP2, FRMD8, ENSG00000289259, ENSG00000289883, LTBP3, ENSG00000290026,
MAP3K11, RELA, RELA-DT, OVOL1-AS1, OVOL1, FIBP, FOSL1, SART1, CST6, SF3B2, RIN1, MRPL11, ZDHHC24, ACTN3, TOP6BL, SYT12, RHOD, AP001885.2, RPS6KB2, ALDH3B2, TCIRG1, KMT5B, PPP6R3, LINC02747, FADD,
PPFIA1, ENSG00000289074, CTTN, ENSG00000246889, PDE2A-AS1, ATG16L2, ARHGEF17, RAB6A, AP002770.1, PAAF1, COA4, UCP2, AP003717.4, LIPT2, LIPT2-AS1, AP001922.6, EMSY, EMSY-DT, AP003119.3, CAPN5, AQP11, KCTD14, USP35, KCTD21, NARS2,
DLG2, SYTL2, HIKESHI, ME3, CTSC, LOC101929174, ENSG00000279056, ENSG00000279454, MRE11, ANKRD49, FUT4, KDM4E, CCDC82, JRKL, PGR, ENSG00000282728, CEP126, ENSG00000270868, BIRC3, TMEM123, CASP4, GUCY1A2, SLC35F2, EXPH5, RDX,
FDX1, SIK2, CFAP68, FDXACB1, ENSG00000258529, DLAT, USP28, HTR3A, REXO2, NXPE2, AP003174.1, ENSG00000235910, PCSK7, RNF214, FXYD6-AS1, MPZL3, MPZL2, ENSG00000280032, AP001267.4, IFT46, SLC37A4, VPS11, LOC124902769, C2CD2L, DRC12,
NECTIN1, ENSG00000254854, TRIM29, TBCEL, SORL1, MIR100HG, JHY, GRAMD1B, FYRD1, AP000842.1, TIRAP, ARHGAP32, ST14, ACAD8, THYN1, SLC6A12, KDM5A, CCDC77, B4GALNT3, FBXL14, ENSG00000246627, CRACR2A, ENSG00000272921, GALNT8, GAU1,
LTBR, TAPBPL, CD27-AS1, NOP2, MLF2, CDCA3, USP5, LRRC23, ENSG00000111671, RPL13P5, MIR200CHG, U47924.1, RPL37P20, APOBEC1, SLC2A14, ENSG00000290484, NECAP1, ENSG00000279865, M6PR, ENSG00000214826, LOC374443, KLRC4, ENSG00000255819, IQSEC3P2, ENSG00000256237,
LRP6, GPRC5A, GPRC5D-AS1, LINC01559, STRAP, LMO3, AEBP2, SPX, ST8SIA1, C2CD5, ENSG00000250166, ETNK1, ETNK1-DT, DNAI7, ETFRF1, KRAS, TM7SF3, FAR2-AS1, ERGIC2, LINC00941, AC010198.1, DENND5B, DENND5B-AS1, ETFBKMT, RESF1,
ENSG00000255760, FGD4, PKP2, YAF2, PUS7L, IRAK4, TMEM117, SCAF11, ENSG00000289046, LOC124900322, ENSG00000280054, RAPGEF3, SLC48A1, VDR, PFKM, ASB8, ENSG00000269514, CCNT1, DDX23, RHEBL1, LMBR1L, TUBA1C, ENSG00000258101, TROAP, PRPF40B,
TMBIM6, NCKAP5L, BCDIN3D-AS1, BCDIN3D, AQP5-AS1, CERS5, DIP2B, CSRNP2, SMAGP, NR4A1, KRT80, KRT7-AS, AC121757.1, KRT18, TNS2-AS1, SPRYD3, CSAD, ZNF740, ESPL1, AAAS, HOXC6, HOXC4, ENSG00000273046, AC023794.6, HNRNPA1,
ITGA5, CD63, CD63-AS1, ORMDL2, SARNP, DNAJC14, TMEM198B, RAB5B, IKZF4, RPL41, MYL6B, SMARCC2, NABP2, COQ10A, SPRYD4, ATP5F1B, SNORD59A, HSD17B6, PRIM1, LOC390332, NEMP1, STAT6, NXPH4, MARS1, ENSG00000287908,
PPM1H, KICS2, ENSG00000243024, TBC1D30, GNS, ENSG00000288591, LLPH, LLPH-DT, CAND1, SAXO6, SLC35E3, CPSF6, CCT2, MIR3913-1, MIR3913-2, TSPAN8, LGR5, NAP1L1, E2F7, ENSG00000258048, PAWR, METTL25, CCDC59, TMTC3, CEP290,
KITLG, LOC105369885, AC010201.1, ENSG00000139323, POC1B-GALNT4, ATP2B1, ATP2B1-AS1, LINC02404, LINC01619, ENSG00000257512, CRADD, PLXNC1, AC073655.3, NR2C1, NEDD1, RNU4-41P, LINC02453, APAF1, IKBIP, ACTR6, SCYL2, DEPDC4, ENSG00000258230, IGF1, AC084364.3,
HSP90B1, TTC41P, MIR3652, TXNRD1, ENSG00000289557, SLC41A2, AC079174.1, TCP11L2, RIC8B, ENSG00000257545, PWP1, ENSG00000257129, CORO1C, SSH1, ACACB, KCTD10, UBE3B, ANAPC7, VPS29, RAD9B, ENSG00000278993, PPTC7, RPH3A, OAS1, OAS2,
CFAP73, AC079384.2, KSR2, WSB2, CIT, BICDL1, DYNLL1, SRSF9, NRAV, SPPL3, ENSG00000286493, OASL2P, ENSG00000279001, ANAPC5, KDM2B, ORAI1, ENSG00000286586, AC084018.1, B3GNT4, CLIP1, RILPL2, TMED2, ENSG00000247373, DDX55, ATP6V0A2,
LOC105370047, ENSG00000279087, SCARB1, BRI3BP, AACS, SLC15A4, LINC02418, ENSG00000279650, ENSG00000279283, NOC4L, DDX51, PGAM5, GOLGA3, CHFR, ENSG00000236617, MPHOSPH8, PSPC1, GJB2, IFT88, LOC105370103, IL17D, AL161772.1, EEF1AKMT1, LATS2, SKA3,
MRPL57, ATP12A, RNF6, AL138966.2, RPL21, ENSG00000234772, ENSG00000275294, MTIF3, ENSG00000289827, LNX2, ENSG00000186184, UBL3, ENSG00000236094, FRY, BRCA2, ZAR1L, STARD13, AL627232.1, RFC3, NBEA, UFM1, LINC00571, COG6, MRPS31, KBTBD7,
NAA16, EPSTI1, CCDC122, LACC1, ENSG00000289852, ENSG00000277831, RUBCNL, LINC01198, MED4, RCBTB2, AL157813.1, ENSG00000289900, FNDC3A, AL161421.1, CDADC1, ENSG00000288743, ARL11, SPRYD7, RNASEH2B, ATP7B, ALG11, NEK5, LOC101929657, COMMD6, SCEL,
SLITRK5, AL353581.1, CLYBL, TMTC4, ENSG00000289594, ERCC5, ARGLU1, ENSG00000272274, AL161431.1, COL4A2-AS1, NAXD, NAXD-AS1, ARHGEF7, AL353704.1, MCF2L, GRK1, CDC16, TTC5, AL356019.1, OSGEP, APEX1, AL355075.3, ANG, SUPT16H, LOC107984643,
CHD8, METTL3, TRAV3, DAD1, SLC7A7, CDH24, LOC105370705, ACIN1, EFS, ZFHX2, AP1G2, EMC9, IRF9, TM9SF1, ENSG00000288820, MDP1, ENSG00000260669, TINF2, ENSG00000289979, RABGGTA, AL096870.6, AL096870.8, CIDEB, LTB4R2, LTB4R,
NFATC4, AL161663.2, NOVA1, NOVA1-DT, HECTD1, HEATR5A, HEATR5A-DT, NUBPL, ENSG00000257155, AL352984.1, NFKBIA, INSM2, BRMS1L, AL162311.3, MBIP, AL132857.1, PAX9, AL121790.2, FOXA1, TTC6, GEMIN2, PNN, PNN-AS1, FBXO33, LOC105370460,
DORIP1, ENSG00000258633, FKBP3, FANCM, RPL10L, RN7SL1, MIR6076, ENSG00000289531, SOS2, L2HGDH, MAP4K5, ATL1, SAV1, ENSG00000289866, TRIM9, FRMD6, RTRAF, STYX, FERMT2, AL352979.4, AL163953.1, BMP4, CGRRF1, SOCS4, WDHD1,
LGALS3, FBXO34, FBXO34-AS1, ACTR10, ARID4A, PSMA3-AS1, JKAMP, L3HYPDH, PPM1A, PPP2R5E, ENSG00000261242, MTHFD1, ENSG00000234911, ZBTB25, ZBTB1, HSPA2-AS1, PLEKHG3, FNTB, PLEKHH1, ARG2, AL121820.2, ENSG00000258623, ENSG00000289180, DCAF5, ENSG00000258957,
SLC39A9, ERH, PLEKHD1, AL157996.2, SUSD6, TTC9, TTC9-DT, ENSG00000259115, SIPA1L1, ENSG00000239544, RBM25, PSEN1, AC005280.1, ACOT4, ENSG00000288797, DNAL1, ZNF410, COQ6, FAM161B, BBOF1, ENTPD5, NPC2, ISCA2, EIF2B2, ACYP1,
ZC2HC1C, TMED10, AL691403.2, ANGEL1, TMED8, SAMD15, ADCK1, STON2, GALC, TTC8, TDP1, PSMC1, DGLUCY, GPR68, AL049839.3, GSC, ENSG00000285205, AL356017.1, SYNE3-AS1, SCARNA13, AK7, EVL, SLC25A29, ENSG00000258620, ENSG00000258404,
CINP, TECPR2, MARK3, AL049840.4, MIR4710, ADSS1, NIPA2, EMC7, PGBD4, SLC12A6, ZNF770, ENSG00000259380, ENSG00000175779, IVD, CCDC32, RMDN3, DLL4, INO80, OIP5, NUSAP1, TYRO3, ENSG00000259838, MAPKBP1, JMJD7-PLA2G4B, JMJD7,
AC020659.2, EHD4, PLA2G4E-AS1, HAUS2, LRRC57, ENSG00000285942, ENSG00000260282, TTBK2, TUBGCP4, ZSCAN29, ENSG00000262560, FRMD5, GOLM2, ENSG00000289277, AC051619.8, ENSG00000259354, BLOC1S6, ENSG00000260170, DUT, DUT-AS1, CEP152, ENSG00000259700, SHC4, EID1, GALK2,
COPS2, ENSG00000259467, DTWD1, FAM227B, SLC27A2, GABPB1, ENSG00000244879, GABPB1-IT1, TRPM7, LOC128092252, SPPL2A, RPL32P30, TIPE3, DMXL2, LYSMD2, TMOD2, AC026770.1, TMOD3, ENSG00000259301, RSL24D1, RAB27A, AC018926.2, PRTG, RFX7, LINC03065,
TCF12, ENSG00000285253, TCF12-DT, ADAM10, ENSG00000286897, SLTM, ANXA2, LACTB, PPIB, CSNK1G1, PCLAF, ENSG00000259316, PIF1, SPG21, SLC51B, PDCD7, PARP16, DPP8, SLC24A1, INTS14, DENND4A, CLN6, ENSG00000260007, MIR629, THAP10,
LRRC49, THSD4, CT62, NR2E3, ENSG00000260173, PARP6, HEXA, HEXA-AS1, ENSG00000260729, ARIH1, ENSG00000261423, CD276, AC090826.2, FAM219B, COX5A, SCAMP5, PPCDC, PRMT2IP, SIN3A, IMP3, AC105020.6, SNX33, UBE2Q2, NRG4, ISL2,
HMG20A, PEAK1, CTSH, ST20-MTHFS, ENSG00000288604, ZFAND6, AC023302.1, ENSG00000277782, AP3B2, RAMAC, C15orf40, ENSG00000260608, ENSG00000288850, ZSCAN2, AKAP13, MIR7706, MIR548AP, DET1, ENSG00000173867, RNU7-195P, POLG, POLG-DT, WDR93, PEX11A, IDH2,
ENSG00000259685, GDPGP1, CIB1, ENSG00000284626, RN7SL736P, ENSG00000258665, SV2B, AC127520.1, ENSG00000289200, LOC124903587, ENSG00000259341, MEF2A, SELENOS, TARS3, Z69720.1, ENSG00000290010, PGAP6, RPL23AP5, MIR5587, PIGQ, NHLRC4, METTL26, RHOT2, FBXL16, ANTKMT,
CIAO3, SOX8, CEROX1, AC009041.1, SSTR5, SSTR5-AS1, TELO2, NUBP2, SPSB3, TBL3, ENSG00000277602, RAB26, DNASE1L2, AC009065.1, MIR3677, AMDHD2, PDPK1, SRRM2, SRRM2-AS1, PRSS22, AC003965.2, FLYWCH1, HCFC1R1, THOC6, LOC100128770,
BICDL2, IL32, LOC124903629, ZNF263, TIGD7, ZNF75A, IFT38, DNASE1, TRAP1, CREBBP, DNAAF8, ANKS3, SEPTIN12, SMIM22, ROGDI, ENSG00000140650, TMEM186, CARHSP1, CARHSP1-DT, AC027277.2, CLEC16A, SOCS1, RMI2, LOC105371083, AC010654.1,
GSPT1, AC010333.3, CPPED1, ERCC4, COQ7, COQ7-DT, SYT17, TMC5, IQCK, ACSM3, SMG1P3, ENSG00000291073, UQCRC2, AC092119.2, EEF2K, ENSG00000280400, SCNN1G, GGA2, NDUFAB1, PLK1, AC012317.1, ZKSCAN2, ZKSCAN2-DT, NUPR1, SH2B1,
TUFM, RABEP2, MVP, ENSG00000238045, TMEM219, YPEL3, YPEL3-DT, ZNF771, DCTPP1, ZNF768, ENSG00000278922, ZNF747, ZNF747-DT, ENSG00000261459, ZNF688, AC002310.2, ENSG00000260678, SRCAP, SRCAP-AS1, ZNF629, MIR762HG, MIR4519, FBXL19, ORAI3, HSD3B7,
STX4, ZNF646, KAT8, AC135050.5, AC009088.3, ARMC5, AC026471.1, VPS35, ORC6, SIAH1, N4BP1, ENSG00000289119, ZNF423, CNEP1R1, CHD9NB, CHD9, MPHOSPH10P1, ENSG00000261804, GNAO1, GNAO1-DT, OGFOD1, NUDT21, NLRC5, PLLP, DOK4,
ENSG00000260828, KATNB1, ENSG00000288753, USB1, ZNF319, CNOT1, SLC38A7, GOT2, ENSG00000245768, DYNC1LI2, DYNC1LI2-DT, PDP2, CIAO2B, CES2, CES4A, ENSG00000289415, PHAF1, TRADD, NOL3, FHOD1, PLEKHG4, AC027682.3, TSNAXIP1, RANBP10, PSKH1,
PSMB10, ENSG00000261884, NFATC3, SLC7A6, CDH1, AC099314.1, TERF2, CYB5B, NOB1, ENSG00000260537, AC012184.1, VAC14, HYDIN, MARVELD3, AC009097.2, AC009097.4, AP1G1, ATXN1L, ZNF821, AC009127.1, PMFBP1, LINC01572, GLG1, WDR59, ZNRF1,
AC099508.1, MON1B, DYNLRB2, ARLNC1, CMIP, AC092142.2, MBTPS1, ENSG00000260018, ENSG00000261471, KLHL36, CRISPLD2, COX4I1, EMC8, C16orf95, C16orf95-DT, AC126696.1, BANP, CYBA, RNF166, CDT1, GALNS, TRAPPC2L, ANKRD11, ANKRD11-AS2, ENSG00000287351,
RNU6-430P, ENSG00000200084, DPEP1, CDK10, LINC02166, FANCA, SPIRE2, DRC4, URAHP, GLOD4, MRM3, AC144836.1, DPH1, ENSG00000279040, CCDC92B, RAP1GAP2, TRPV3, ENSG00000263312, UBE2G1, ENSG00000261863, PELP1, PELP1-DT, ARRB2, RN7SL784P, CHRNE,
RNF167, SLC25A11, KIF1C, INCA1, RABEP1, C1QBP, LOC105371509, ENSG00000262302, CLDN7, GPS2, NLGN2, CD68, DNAH2, ENSG00000288748, ENSG00000288929, NAA38, RNF227, BORCS6, AURKB, CCDC42, GAS7, DNAH9, ZNF18, ENSG00000289910, MAP2K4,
RPL21P122, ARHGAP44, ARHGAP44-AS1, ELAC2, HS3ST3B1, LOC124903931, ENSG00000279660, ZNF624, AC098850.2, AC104024.3, MPRIP, COPS3, DRC3, TOM1L2, MIEF2, PRPSAP2, ENSG00000289213, EPN2-AS1, ALDH3A2, AC115989.1, SPECC1-DT, ENSG00000233098, USP22, DHRS7B, MAP2K3,
NLK, TMEM97, IFT20, VTN, BLTP2, SSH2, BLMH, GOSR1, ATAD5, TEFM, NF1, MIR4733HG, MIR4733, ENSG00000278977, COPRS, RHBDL3, PSMD11, AC005899.8, RFFL, ENSG00000266981, SLFN5, AC022916.1, ENSG00000289211, AC022706.1, AP2B1,
LASP1, PLXDC1, ENSG00000265460, GRB7, IKZF3, GSDMB, GSDMA, PSMD3, THRA, MSL1, RAPGEFL1, RARA, TNS4, ENSG00000264488, KRT15, KRT16, ENSG00000278954, HAP1, JUP, P3H4, FKBP10, ACLY, CNP, NKIRAS2, DNAJC7,
C17orf113, DHX58, STAT5A, ATP6V0A1, MLX, PSMC3IP, AC067852.5, PLEKHH3, PTGES3L-AARSD1, RUNDC1, PTGES3L, BRCA1, ENSG00000267002, ENSG00000267340, NBR1, LINC00910, RNU2-4P, ENSG00000288909, DHX8, ETV4, DUSP3, ENSG00000267750, CCDC43, ENSG00000279879, NMT1,
DCAKD, ENSG00000233483, ENSG00000267278, CDC27, ENSG00000263293, OSBPL7, LRRC46, MRPL10, SCRN2, SP2, ENSG00000264920, ENSG00000263798, PRR15L, ENSG00000289599, COPZ2, MIR152, NFE2L1-DT, CBX1, SNX11, MIR10A, ACSF2, CACNA1G, SPAG9, NME1-NME2, NME1,
NME2, MBTD1, UTP18, COX11, STXBP4, DGKE, SCPEP1, AKAP1, AKAP1-DT, AC015813.4, AC015813.1, MKS1, LPO, LOC105371841, ENSG00000285897, RNU1-108P, Metazoa_SRP, PRR11, SKA2, CLTC, AC091271.1, VMP1, PTRH2, RNFT1, RNFT1-DT,
APPBP2, ENSG00000259349, AC005828.4, KCNH6, CCDC47, DDX42, ICAM2, RGS9, LINC02563, AC006947.1, ENSG00000279361, BPTF, ENSG00000237854, LOC124904048, ENSG00000291214, AMZ2, AC005332.1, ABCA5, KCNJ2, KCNJ2-AS1, SLC39A11, NAT9, SLC38A12, HID1, MIF4GD-DT,
ENSG00000265342, MIR3678, LLGL2, MYO15B, SAP30BP-AS1, GALK1, MRPL38, SNHG16, AC015802.4, MXRA7, MFSD11, SRSF2, MGAT5B, LOC105371899, ENSG00000280122, TK1, AFMID, PGS1, ENSG00000267432, USP36, CANT1, C1QTNF1-AS1, EIF4A3, CARD14, NPTX1,
ENSG00000290024, ENSG00000280351, CEP131, SLC38A10, ENSG00000279692, TSPAN10, MCRIP1, P4HB, AC129510.1, CCDC57, AC124283.1, THOC1, ENSG00000263884, LPIN2, GAPLINC, ENSG00000177337, DLGAP1-AS6, ARHGAP28, PTPRM, ANKRD12, AP001033.3, RALBP1, AP005432.2, AP005137.2, ENSG00000266955,
ENSG00000289550, AP005264.1, TUBB6, AFG3L2, PRELID3A, CEP192, ENSG00000266969, AP005131.2, ROCK1, ABHD3, MIB1, GATA6, GATA6-AS1, RBBP8, AC090912.1, MIR4741, ANKRD29, TTC39C-AS1, IMPACT, AQP4, DSC2, ENSG00000265888, DSG2, AC021549.1, TRAPPC8,
AC009831.1, GAREM1, MAPRE2, AC011815.2, GALNT1, ELP2, SLC39A6, ENSG00000288917, MIR924HG, EPG5, ATP5F1A, HDHD2, ENSG00000286583, DYM, ACAA2, SCARNA17, ENSG00000252139, CFAP53, ELAC1, ENSG00000267699, FECH, AC027097.2, RELCH, PIGN, TNFRSF11A,
SERPINB5, RTTN, LOC105372180, CBLN2, CYB5A, CNDP2, ZNF236, ZNF236-DT, AC123786.3, SLC66A2, PARD6G-AS1, MADCAM1, TMEM259, RNU6-2, ARHGAP45, SBNO2, NDUFS7, AC027307.3, UQCR11, ENSG00000267059, REXO1, IZUMO4, MOB3A, LINC01775, GADD45B,
SLC39A3, ENSG00000267001, ZNF77, TLE6, MFSD12, AC005786.2, CACTIN, MRPL54, ZFR2, PIAS4, AC016586.1, YJU2, ENSG00000280247, STAP2, AC104521.1, SH3GL1, HDGFL2, AC011498.1, MIR7-3HG, MIR7-3, RPL36, VMAC, ENSG00000267314, ALKBH7, ENSG00000214347,
KHSRP, CRB3, ZNF557, MBD3L3, ENSG00000267852, MCOLN1, PNPLA6, ENSG00000268614, STXBP2, AC008763.1, EVI5L, MARCHF2, ZNF561, ZNF561-AS1, ZNF562, PIN1, PIN1-DT, ANGPTL6, S1PR2, AC011511.3, ICAM1, ICAM5, KEAP1, ATG4D, SLC44A2,
TMED1, YIPF2, TIMM29, ZNF833P, ZNF441, ENSG00000257355, ZNF878, ZNF44, ZNF709, ENSG00000269755, TRIR, HOOK2, GCDH, YJU2B, PRKACA, AC011509.3, DDX39A, DNAJB1, TECR, MIR639, ZNF333, ADGRE2, AKAP8, AC005785.1, CYP4F3,
CYP4F12, HSH2D, KLF2-DT, SLC35E1, LOC105372295, TMEM38A, SMIM7, ENSG00000268790, OCEL1, FCHO1, CCDC124, AC005759.1, LSM4, PGPEP1, MIR3189, SSBP4, KXD1, UBA52, ENSG00000280282, GATAD2A, ZNF682, UQCRFS1, UQCRFS1-DT, ANKRD27, RGS9BP,
AC008738.1, CEBPG, PEPD, CHST8, KCTD15, ENSG00000277013, ENSG00000289539, UBA2, HPN, FXYD3, LGI4, USF2, RBM42, IGFLR1, LIN37, SYNE4, WDR62, THAP8, ENSG00000280023, ZNF566, ZNF566-AS1, ZNF875, ZFP30, ZNF573, ENSG00000267422,
SPINT2, C19orf33, AC005625.1, ENSG00000267375, LGALS4, HNRNPL, SARS2, MRPS12, ACP7, GMFG, SAMD4B, AC011445.2, PLEKHG2, EID2, ZNF546, SERTAD1, AC010271.2, BLVRB, SHKBP1, COQ8B, EGLN2, AC011462.4, PAFAH1B3, PRR19, MEGF8,
LYPD5, ZNF224, ZNF225-AS1, ZNF225, ZNF180, PVR, ZNF296, PPP1R37, ENSG00000267348, AC005757.1, ERCC1, EML2, QPCTL, SNRPD2, FBXO46, ENSG00000267395, IGFL4, HIF3A, DACT3, NPAS1, ZC3H4, MIR3190, MIR3191, CCDC9, AC008532.1,
ELSPBP1, AC011466.1, ZNF114, ENSG00000268186, SACK1E, FUT2, FUT1, DHDH, PIH1D1, RRAS, AC011495.3, TBC1D17, AKT1S1, ENSG00000287001, KCNC3, POLD1, MYBPC2, CTU1, ENSG00000269181, SPACA6, FPR1, ZNF321P, ZNF765, ZNF331, MYADM,
PPP1R12C, AC010327.8, DNAAF3, LOC124904795, PTPRH, ISOC2, ZNF581, ZNF583, ZNF547, TRAPPC2B, ENSG00000268133, ZNF749, ZNF544, ENSG00000283515, ERVK3-1, ZNF324B, ZNF446, AC012313.7, TRIM28, MZF1, SH3YL1, ACP1, AC144450.1, PXDN, EIPR1,
ENSG00000236008, ID2, ID2-AS1, ENSG00000290023, ENSG00000242136, ADAM17, ENSG00000271855, TAF1B, RRM2, HPCAL1, ODC1, ENSG00000257135, AC092687.2, LINC01954, AC099344.2, NTSR2, KCNS3, WDR35, WDR35-DT, ATAD2B, UBXN2A, SF3B6, TP53I3, ITSN2, NCOA1,
DNAJC27, DNAJC27-AS1, RAB10, ENSG00000286707, SELENOI, ADGRF3, OST4, GTF3C2, GTF3C2-AS2, EIF2B4, SNX17, ZNF513, IFT172, AC104695.4, DPY30, ENSG00000288937, SPAST, SLC30A6, SLC30A6-DT, BIRC6, LOC100271832, RMDN2, CYP1B1-AS1, ENSG00000213594, ATL2,
ENSG00000227028, COX7A2L, MTA3, AC010883.3, CRIPT, PIGF, CALM2, EPCAM, ENSG00000234690, FOXN2, LOC105374593, ENSG00000289065, SPTBN1, EML6, CCDC88A, CCDC85A, VRK2, AC068193.1, PAPOLG, SANBR, LOC107985767, ENSG00000289855, FAM161A, ENSG00000289247, ENSG00000289943,
LINC02579, LINC02576, LOC105369167, APLF, FBXO48, PROKR1, NFU1, AAK1, SMANTIS, GMCL1, SNRNP27, MXD1, PCBP1-AS1, C2orf42, TIA1, SNRPG, VAX2, ENSG00000277764, PAIP2B, ZNF638, SPR, ALMS1, ENSG00000285068, TPRKB, TET3,
MTHFD2, DCTN1, WBP1, LOXL3, EVA1A-AS, GCFC2, AC005034.6, TGOLN2, ENSG00000290110, GGCX, VAMP5, ENSG00000203363, RNU1-38P, ST3GAL5, ENSG00000232504, CHMP3, CD8A, ENSG00000287362, ZNF892, ENSG00000289370, PROM2, FAHD2A, STARD7, ENSG00000204685, ARID5A,
LMAN2L, CNNM3, ENSG00000289135, ANKRD39, SEMA4C, RNF149, MIR5696, IL1R1, SLC67A2, TMEM182, ENSG00000230690, TGFBRAP1, FHL2, GCC2, LIMS1, RANBP2, AC017002.6, ANAPC1, ZC3H6, CKAP2L, AC064856.1, ENSG00000236255, DBI, C2orf76, TMEM177,
AC012363.1, RNU4ATAC, ENSG00000265451, LINC01823, BIN1, AC068282.2, SFT2D3, POLR2D, VMA22, IMP4, R3HDM1, ZRANB3, DARS1, DARS1-AS1, AC018678.1, EPC2, RND3, NMI, ARL6IP6, ACVR1C, UPP2-IT1, PLA2R1, LINC01806, AC008063.2, GRB14,
COBLL1, AC019197.1, GALNT3, AC009495.3, TTC21B, XIRP2, B3GALT1, AC073050.1, DHRS9, PPIG, TLK1, DCAF17, METTL8, DYNC1I2, SLC25A12, AC078883.2, PDK1, ENSG00000225205, LINC01960, GPR155, ENSG00000226853, WIPF1, ATF2, MIR933, AC096649.1,
AC079305.1, PDE11A, RNU6ATAC19P, PDE1A, DNAJC10, GULP1, ASNSD1, ASDURF, ENSG00000286165, OSGEPL1, OSGEPL1-AS1, AKAP19, INPP1, NEMP2, NEMP2-DT, AC005540.1, CAVIN2, ENSG00000233766, ANKRD44, ENSG00000225979, SATB2, TYW5, MAIP1, SPATS2L, KCTD18,
SGO2, ORC2, ENSG00000183308, NDUFB3, HYCC2, PARD3B, NDUFS1, EEF1B2, CMKLR2, CCNYL1, AC083900.1, PIKFYVE, MAP2, VWC2L, MREG, PECR, TMEM169, MIR6809, PNKD, USP37, CNOT9, ANKZF1, ATG9A, CHPF, TMEM198,
INHA, OBSL1, LOC105373888, TMEM256P2, EPHA4, ENSG00000233868, SGPP2, FARSB, IRS1, AC010735.2, LOC124907995, DNER, TRIP12, FBXO36, SP140L, ARMC9, PTMA, NPPC, DIS3L2, ENSG00000204121, AC068134.2, EIF4E2, TIGD1, MIR5001, ENSG00000237126,
GIGYF2, ATG16L1, UBE2F, AC012485.2, GPC1, ANKMY1, DUSP28, RNPEPL1, MAB21L4, MTERF4, ENSG00000289253, ANO7, C20orf96, ZCCHC3, SOX12, NRSN2-AS1, TRIB3, TBC1D20, SRXN1, SCRT2, ENSG00000270299, SLC52A3, PSMF1, AL110114.1, SDCBP2
